TG(22:1(13Z)/20:4(5Z,8Z,11Z,14Z)/22:5(4Z,7Z,10Z,13Z,16Z))
Homo sapiens, Harmonizome dataset HMDB Metabolites of Enzymes

Link: http://www.hmdb.ca/metabolites/HMDB51740
Set type: metabolite
Association: protein-metabolite associations by manual literature curation
Measurement: association by literature curation

Genes (34):
APOA1 APOA4 APOA5 APOB APOC3 APOE CD36 CEL CES1 CETP CPT1A CPT1B CPT2 DGAT1 DGAT2 LIPA LIPC LIPE LIPF LIPG LPL MGLL MOGAT1 MOGAT2 MOGAT3
MTTP P4HB PLB1 PNLIP PNLIPRP1 PNLIPRP2 PNPLA3 PNPLA4 SLC27A1
